chemical compound accumulation: increased (triglyceride)
Saccharomyces cerevisiae S288C, Saccharomyces Genome Database phenotype annotations

Parent terms: is a chemical compound accumulation: increased

Genes whose perturbation gives this phenotype (54):
- ACC1 (acetyl-CoA carboxylase ACC1): activation, classical genetics, accumulates levels of triacylglycerol (TAG) greater than wt but less than in acc1-AA, a mutant with  PMID:34315498; activation, classical genetics, accumulates levels of triacylglycerol (TAG) greater than both wt and acc1-AS, a mutant with the S115 PMID:34315498
- ALD6 (aldehyde dehydrogenase (NADP(+)) ALD6): overexpression, classical genetics, moderate increased in triacylglycerol accumulation relative to wt PMID:34315498
- ANP1 (Anp1p): null, classical genetics, cells in early stationary phase PMID:19708857
- ARE2 (sterol acyltransferase): null, classical genetics, 25% increase in the accumulation of triacylglycerol relative to wt PMID:34315498
- ATG14 (Atg14p): null, classical genetics PMID:26061644
- ATG2 (Atg2p): null, classical genetics PMID:26061644
- BRR6 (Brr6p): conditional, classical genetics, permissive temperature (37°C), 2-fold increase relative to wt PMID:20016074
- CDC28 (cyclin-dependent serine/threonine-protein kinase CDC28): conditional, classical genetics, elevated temperature (37°C) | cultures treated with ceruleni, decreased triacylglycerol turnover PMID:19150427
- CDS1 (phosphatidate cytidylyltransferase): null, classical genetics, levels of triacylglycerol, a storage neutral lipid, are increased PMID:21829381
- CHO2 (phosphatidylethanolamine N-methyltransferase): null, classical genetics, levels of triacylglycerol, a storage neutral lipid, are increased PMID:21829381
- CKB1 (casein kinase 2 regulatory subunit CKB1): null, classical genetics, levels of triacylglycerol, a storage neutral lipid, are increased PMID:21829381; null, classical genetics, very large increase in the accumulation of triacylglycerol relative to wt; strain independent as sim PMID:34315498
- CKB2 (casein kinase 2 regulatory subunit CKB2): null, classical genetics, levels of triacylglycerol, a storage neutral lipid, are increased PMID:21829381
- CST26 (putative acyltransferase): null, classical genetics, percentage of neutral lipid, triacylglycerol, is slightly elevated relative to wildtype PMID:19796168
- DGA1 (diacylglycerol O-acyltransferase): overexpression, classical genetics, overexpression of codon optimized DGA1 results in increased accumulation of triacylglycerol relative PMID:34315498; unspecified, classical genetics, substantially enhanced triacyglycerol accumulation (1.85-fold, 148 mg/g DCW) PMID:41655915
- ERD1 (Erd1p): null, classical genetics, cells in early stationary phase PMID:19708857
- FSH1 (putative serine hydrolase): overexpression, classical genetics, increase in the levels of triacylglycerol PMID:32920715
- GCN4 (amino acid starvation-responsive transcription factor GCN4): null, systematic mutation set PMID:26979516
- GPT2 (bifunctional glycerol-3-phosphate/glycerone-phosphate O-acyltransferase GPT2): overexpression, classical genetics, overexpression of codon optimized GPT2 results in increased accumulation of triacylglycerol relative PMID:34315498
- GSY2 (glycogen (starch) synthase GSY2): null, classical genetics, 35% increase in the accumulation of triacylglycerol relative to wt PMID:34315498
- GUP1 (O-acyltransferase): null, classical genetics, increased incorporation of both oleate and glycerol into triacylglycerol PMID:10747858
- HAC1 (transcription factor HAC1): overexpression, classical genetics, intracellular triglyceride levels are elevated when HAC1 is expressed in the Tet-off-inducing condit PMID:39953902
- HMG1 (hydroxymethylglutaryl-CoA reductase (NADPH) HMG1): overexpression, classical genetics, increase in the proportion of triacylglycerol, a storage lipid PMID:37154843
- HRD1 (E3 ubiquitin-protein ligase HRD1): null, classical genetics, cells in early stationary phase PMID:19708857
- ICE2 (Ice2p): null, classical genetics PMID:34617598
- INO2 (Ino2p): null, classical genetics, levels of triacylglycerol, a storage neutral lipid, are increased PMID:21829381
- INO4 (Ino4p): null, classical genetics, levels of triacylglycerol, a storage neutral lipid, are increased PMID:21829381
- LPL1 (putative hydrolase): overexpression, classical genetics PMID:25014274
- LRO1 (phospholipid:diacylglycerol acyltransferase): overexpression, classical genetics, increased incorporation of oleate into triacylglycerol PMID:10747858
- MEU1 (S-methyl-5-thioadenosine phosphorylase): null, classical genetics, increased abundance of triglycerides (TG(48:3), TG(50:2), and TG(50:3)) relative to wt PMID:37301365
- MRPS35 (mitochondrial 37S ribosomal protein mS45 MRPS35): null, classical genetics, levels of triacylglycerol, a storage neutral lipid, are increased PMID:21829381
- NDC1 (Ndc1p): overexpression, classical genetics, increase in the proportion of triacylglycerol, a storage lipid PMID:37154843
- OCH1 (initiation-specific alpha-1,6-mannosyltransferase): null, classical genetics, cells in early stationary phase PMID:19708857
- OPI3 (bifunctional phosphatidyl-N-methylethanolamine N-methyltransferase/phosphatidyl-N-dimethylethanolamine N-methyltransferase): null, classical genetics, levels of triacylglycerol, a storage neutral lipid, are increased PMID:21829381
- ORM1 (sphingolipid homeostasis protein ORM1): null, classical genetics, increase in the levels of triacylglycerol relative to wt PMID:36719521
- ORM2 (sphingolipid homeostasis protein ORM2): null, classical genetics, increase in the levels of triacylglycerol relative to wt PMID:36719521
- OST4 (olichyl-diphosphooligosaccharide--protein glycotransferase OST4): null, classical genetics, cells in early stationary phase PMID:19708857
- PAH1 (phosphatidate phosphatase PAH1): unspecified, classical genetics, increased accumulation of TAG (70%) in stationary phase cells PMID:27044741
- PHO84 (phosphate transporter PHO84): null, classical genetics, 150-170% increase in the levels of triacylglycerol relative to wt PMID:32462239
- PHO86 (Pho86p): null, classical genetics, 230% increase in the levels of triacylglycerol relative to wt PMID:32462239
- PHO87 (SPX domain-containing inorganic phosphate transporter): null, classical genetics, 150-170% increase in the levels of triacylglycerol relative to wt PMID:32462239
- PHO89 (Pho89p): null, classical genetics, 150-170% increase in the levels of triacylglycerol relative to wt PMID:32462239
- PHO91 (Pho91p): null, classical genetics, 150-170% increase in the levels of triacylglycerol relative to wt PMID:32462239
- PMR1 (Ca(2+)/Mn(2+)-transporting P-type ATPase PMR1): null, classical genetics, cells in early stationary phase PMID:19708857
- RPA12 (DNA-directed RNA polymerase I core subunit RPA12): null, classical genetics PMID:27637775
- RTC2 (cationic amino acid transporter): null, classical genetics, levels of triacylglycerol, a storage neutral lipid, are increased PMID:21829381
- SEI1 (seipin): null, classical genetics, levels of triacylglycerol, a storage neutral lipid, are increased PMID:21829381
- SND3 (Snd3p): null, classical genetics, 150-170% increase in the levels of triacylglycerol relative to wt PMID:32462239
- SSM4 (E3 ubiquitin-protein ligase SSM4): null, classical genetics, cells in early stationary phase PMID:19708857
- TGL2 (triglyceride lipase): null, classical genetics, cerulenin (10μg/ml), increased accumulation of triacylglycerol (TAG) relative to wt in cells treated with cerulenin to in PMID:19959834
- TGL3 (bifunctional triglyceride lipase/lysophosphatidylethanolamine acyltransferase): null, classical genetics PMID:16267052; null, classical genetics, 34% increase in the accumulation of triacylglycerol relative to wt PMID:34315498
- TGL4 (triacylglycerol lipase): null, classical genetics PMID:16267052; reduction of function, classical genetics, cultures treated with cerulenin to inhibit de novo fatty aci, lipolytic capacity reduced by 30% PMID:19150427; reduction of function, classical genetics, cultures treated with cerulenin to inhibit de novo fatty aci, lipolytic capacity reduced by 90% PMID:19150427; 1 more
- UIP4 (Uip4p): null, classical genetics, increased storage lipids such as triacylglycerol in the null mutant; rescued by overexpression of PA PMID:41757620
- VPS30 (beclin 1): null, classical genetics PMID:26061644
- YPR147C (bifunctional triacylglycerol lipase/ester hydrolase): null, classical genetics PMID:29491250
